Ritonavir
Homo sapiens, Harmonizome dataset HMDB Metabolites of Enzymes

A L-valine derivative in which the alpha-nitrogen of L-valinamide is substituted with a methyl{[2-(propan-2-yl)-1,3-thiazol-4-yl]methyl}carbamoyl group and the amide nitrogen by a (2S,4S,5S)-4-hydroxy-1,6-diphenyl-5-{[(1,3-thiazol-5-ylmethoxy)carbonyl]amino}hexan-2-yl group. An antiretroviral drug from the protease inhibitor class used to treat HIV infection and AIDS, it is often used as a fixed-dose combination with another protease inhibitor, lopinavir. (Chemical Entities of Biological Interest Ontology, CHEBI_45409)

Link: http://www.hmdb.ca/metabolites/HMDB14646
Set type: metabolite
Association: protein-metabolite associations by manual literature curation
Measurement: association by literature curation

Genes (16):
ABCB1, ABCC1, ABCC2, ABCG2, CYP1A2, CYP2B6, CYP2C19, CYP2C8, CYP2C9, CYP2D6, CYP2E1, CYP3A4, CYP3A5, CYP3A7, SLCO1A2, SLCO1B1
